Gene list: TG(22:2(13Z,16Z)/20:2n6/18:4(6Z,9Z,12Z,15Z))
Species: Homo sapiens
Database: Harmonizome dataset HMDB Metabolites of Enzymes
Link: http://www.hmdb.ca/metabolites/HMDB54515
Set type: metabolite
Association: protein-metabolite associations by manual literature curation
Measurement: association by literature curation

Genes (34):
SLC27A1, PNLIPRP2, PNLIPRP1, MTTP, APOA1, CEL, APOB, CPT2, P4HB, LPL, LIPA, MOGAT1, APOA5, APOE, DGAT1, CPT1B, LIPC, PNLIP, PLB1, PNPLA3, CD36, MGLL, MOGAT3, APOA4, MOGAT2,
CES1, LIPG, LIPE, CETP, LIPF, CPT1A, PNPLA4, DGAT2, APOC3
